# autosomal dominant pseudohypoaldosteronism type 1

Organism: Xenopus tropicalis
Source: Alliance of Genome Resources disease annotations
Evidence codes: IEA electronic annotation

A pseudohypoaldosteronism characterized by Salt wasting resulting from renal unresponsiveness to mineralocorticoids that has material basis in heterozygous mutation in the NR3C2 gene on chromosome 4q31.

Associated genes (1):
- nr3c2 (nuclear receptor subfamily 3 group C member 2): implicated via orthology, IEA based on NR3C2 (Hsa), Nr3c2 (Mmu)

Identifier: DOID:0060855
Synonyms: autosomal dominant PHA 1; PHA1A; pseudohypoaldosteronism, type I, autosomal dominant; pseudohypoaldosteronism, type I, dominant
Parent terms: is a autosomal dominant disease; is a pseudohypoaldosteronism
